DEAR2 binding targets (part 1 of 2)
Arabidopsis thaliana, Plant Cistrome DAP-seq (O'Malley et al. 2016)

Family: AP2EREBP
Product: DREB and EAR motif protein 2
GEO sample: GSM1925071
Assay: DAP-seq on PCR-amplified, unmethylated leaf genomic DNA
Peaks: 19614
Target rule: peak summit from 1,000 bp upstream to 200 bp downstream of the gene start

Genes with a peak near their start (6219):
AT1G20280, AT5G08200, AT1G19970, MKP2, AT5G63100, FLA8, DRH1, AT1G71280, AT3G51180, ROS3, FBS4, AT5G01200, AT2G24560, HL, AT5G15750, MS5, AT3G51660, AT1G49730, AT3G49990, LTO1, AT2G19350, AT3G56420, SARA1A, PWP2, SRO3,
AT1G59690, AT3G10180, CML37, AT4G26550, AT5G24990, ACO1, AT3G60080, FDM1, AT4G30780, AT1G65342, AT1G13820, TET12, COL3, AT1G60900, Tic20-II, RAD9, NUDX1, AT5G22490, AT1G10610, ARP6, CYP71A27, AT1G54050, AT2G16365, AT3G55930, PRK5,
AT1G74470, AT5G05550, AT1G31150, AT5G15660, TPPC, LSU4, SDH1-1, PRA1.B1, PRD1, AT4G02360, AT1G80750, AT4G17920, TRFL5, PAI1, AT5G41180, AT1G74350, AT2G46630, AT3G60897, CYP86A8, AT3G51390, AT2G05830, AT2G28460, SCL21, AT2G21960, AT5G22180,
CDC48C, AT3G11500, AT4G34880, LBA1, 4CL8, MYC2, AT4G30150, FAS2, AT2G35900, AT3G20720, LSU3, AT2G14860, AT2G33000, AT3G53370, AT1G06030, AT3G10350, AT3G28430, MIR169l, CLE41, AT3G01860, AT4G23420, CXE20, CESA1, INH3, CFIM-25,
AT3G27025, AT3G04970, AT1G51720, AT3G04650, ELF4-L2, AT4G39404, SAUR27, AT1G80630, AT5G03837, AT1G28680, AT5G03204, NRAMP1, SMT3, AT4G16748, AT5G21970, TAF6B, FZL, AXS2, AT4G34412, NTMC2T5.2, PIPK11, AT5G09960, AT1G05080, AT4G24590, AT3G09250,
HBT, AT4G19191, AT4G39820, AT1G53542, AT4G17718, AT3G20390, AT1G33680, AT2G04190, AT5G48760, AT5G18590, c-NAD-MDH1, SPL2, AGL24, AT4G36440, UBL5, AT2G03360, AT4G21903, AT1G79870, ERF9, AT4G16970, AT2G18780, AT1G27150, GSA1, AT3G21290, AT2G28050,
AT2G34380, NAC086, AT5G27470, CLC-E, AT1G49380, AT1G26650, HO4, AT3G23460, RABH1a, AT2G45590, AT5G66755, AT5G37130, BIN2, AT4G23780, MYB65, CRF9, AT5G09290, PRMT10, CDKB1;2, AT1G72090, AT3G13020, AT1G21540, CSLD6, FTRA1, AT3G04160,
UMAMIT9, AT1G63230, AT4G01200, CNGC15, AT3G18362, AT3G61200, AT5G01175, TAS1B, AT1G62790, AT5G64430, SDG20, HVA22K, SBT3.5, CYP97A3, AT4G02370, AT5G38670, TROL, DPBF2, PI-4KBETA2, AT2G38730, ALG3, LAC16, AAP1, PUB26, PERK6,
FT1, AT5G01881, AT3G21781, LHCA1, AT2G13660, AT2G37980, APX3, UGD2, AT1G62301, AT5G25800, TOM40, FRS9, BPS2, ORP1A, AT4G21902, RLK902, AT2G48030, AT5G59060, AT1G75860, AT1G61780, AT2G17030, IQD3, KUF1, AT2G34910, AT3G19370,
AT1G23770, OEP7, PRA1.B2, emb1379, AT4G09340, NIMIN-2, AT3G06160, AT4G00525, AT5G48020, MMH-1, PRP4, AT3G21295, OPR3, SELT, AT4G17430, AGC1.5, AT2G24060, AT1G67050, AT4G30825, AT1G79600, AT5G49555, CPR1, AT2G10921, SMAP1, PLP3a,
AT4G22740, BPM1, AT2G44040, NPX1, LEA7, AT3G15251, BTR1L, AT1G01440, AT1G35220, AT3G15570, GDCH, HSFA1D, AT1G53080, AGL30, MYB3R-5, APTX, AT1G27120, RAD52-2, LCR58, AT3G08750, AT3G19340, SDH2-2, AT1G07128, SRO5, AT3G52480,
RAB7B, IP5PII, AT5G40540, nMAT1, MYB25, AT4G26005, AT1G69460, AT1G50440, AT2G02023, DRT102, STV1, AT2G39415, AT1G11100, AT4G16630, AT5G02090, OHP2, IMPA-2, AT4G24820, PETE1, SRS5, AT4G23950, AT4G17760, DBR1, AT1G26270, RTFL4,
GRF7, SRF8, AT5G08090, AT3G23570, EC1.5, AT3G51110, AT4G31480, AT1G77940, RPL5B, ER, AT5G41265, AT5G02021, AT1G50450, AT2G42300, AT5G10990, AT2G43440, PERK1, CSLB01, AT1G05120, OZS1, AT1G80930, ERD10, AT2G13690, AT2G14095, AT4G23500,
AT5G65207, AT5G40250, ESP3, EMB2788, AT5G18210, AT3G56510, AT1G23950, AT5G27890, AT1G19200, AT1G78620, AT3G26580, LPP3, AT1G07795, AT4G08540, AT1G77270, XLG2, AT1G04770, AT4G25410, FBP7, FLA12, MES6, ORC3, LUP1, CLC-D, AT3G22980,
MC8, AT1G59630, AT5G12270, AT2G20780, AT1G74780, AT1G72720, CYCP1;1, AT3G11950, AT2G21090, AT4G02320, AT1G16705, CXE17, AT1G06470, AT1G26160, MIR777, AT2G39530, AT3G27110, AT3G03852, AT5G59020, iqd2, AT1G63660, AT5G62370, AT3G46360, AT3G05300, AT4G16000,
AT1G36030, AT2G27430, AT3G24850, AT5G60680, AT3G62620, AT4G18280, AT1G48210, LSM8, AT2G19240, GATL5, AT3G60380, SNRK2.3, AT1G68350, AT2G05812, PSB27, AT5G47690, bHLH39, AT4G08170, AT4G27740, AT5G63480, AT3G09060, AT3G61300, AT3G01760, SEH1H, AT3G09860,
AT3G58280, CNX2, AT5G54720, AT5G39493, RLP32, AT1G08710, ACD1-LIKE, AT2G24780, AT4G03565, AT1G73602, AT2G13422, AT5G35100, AT2G26050, FH8, AT2G20784, MAN7, AT1G79070, AT2G41550, AT3G03080, AT3G09310, AT3G24060, AT2G42270, TBL21, AT1G11640, SUC7,
AT2G21130, AT3G49370, GRX480, AT1G16520, AT4G19130, AT4G08580, ST2B, AT1G62330, AUL1, SFC, AT3G05760, AT4G10330, BGLU47, ROPGEF12, AT1G23201, CSLE1, PIL6, AT1G01920, AT5G13260, AT3G61720, AT3G45965, AT2G16019, AT1G65240, AT1G70750, AT3G60070,
XT1, KRP6, AT5G55893, AT1G17630, AN, SDE5, NTMC2T5.1, AT5G19370, ATRER1C1, AT2G44640, AT1G53640, AT2G39360, HEB1, AT1G71940, AT4G29400, ASL9, TEX1, AT3G18230, NFS1, AT3G06145, AT1G76970, AT3G15180, SCAMP2, AT1G04810, AT2G29620,
AT3G28700, AT2G34700, GDU6, CDC2, AT5G57700, AT1G03270, AT5G42850, AT2G03740, ABA2, AT3G62920, AT5G64320, AT1G62010, CIPK18, AT4G15970, AT4G18460, AT3G19470, AT4G05095, AT2G43930, SCAR2, AGL97, NAC015, EMB2261, AT2G22890, B120, AT2G43030,
AT5G17360, IMPA-7, AGL71, MEE31, PEX5, AT3G15780, ProT3, PFC1, WLIM2b, AT2G27360, AT4G09647, AT2G46120, AT2G20830, ARF18, AT3G25400, EMB2730, AT5G65120, AT4G39240, AT5G46170, RAD23B, AT3G63020, AT3G06150, AT1G16690, AT2G39100, SD1-29,
AT5G05180, AT5G24430, PAP14, AT1G67910, AT2G05645, AT4G36050, AT5G43245, PDCB1, AT1G19680, AT1G08410, LUL4, CAN, TBL13, MPK12, PGM, AT3G61770, AT5G15510, AT5G60260, RBP45A, GSTL2, CLE14, AT1G14930, AT3G26115, AT3G59068, AT3G13800,
ATPXG2, AT3G29130, AT4G14270, AT3G25715, WRKY68, AT3G32905, COR47, TOC159, AT1G71760, AT3G45770, AT3G22600, SKIP16, AT1G01990, AT3G01340, AT3G53970, AT3G06070, AT1G04200, AT5G55780, AT2G01060, AT5G40620, AT1G08950, PP2-B1, FLA18, POLA3, AT5G50890,
AT1G06148, ENODL17, AT3G49880, AT1G22470, AT2G46308, AT3G25840, HAG1, ZAT, AT5G55210, AT2G35050, AT4G09160, AT2G31005, AT3G52610, AT2G21930, AT1G53633, AT5G16410, AT1G18460, AT5G45730, AT3G25490, AT1G78010, YUC5, UBP13, AT1G54520, AT5G57035, AT2G17972,
AT1G73110, NANA, AT2G38600, AT5G45920, AT2G44730, AT3G56740, AT5G16375, AT5G41908, AT1G31870, RNR2A, LCR35, AT3G62200, SIP4, PHT1;7, AT4G37380, AT3G24516, AT5G14011, AT3G30460, AT5G23110, NAM, AT5G14540, AT1G42699, AT5G23520, APL, NAP7,
AT3G41979, LACS6, AT2G39630, AT1G68580, AT5G11480, SKIP6, AT4G31430, AT2G38350, AT1G17270, AT5G35698, CYP76C3, AT5G16010, AT1G31730, AT5G05300, AT1G29270, AT2G33175, EMB3135, CHX20, AT3G41768, AT5G17570, AT4G29630, AT5G01800, CYP98A3, CRK42, COV1,
AT3G48450, AT2G35120, AT1G25400, CSY3, PHR2, AT1G71828, AT3G45580, PGP10, RALFL18, AT4G27360, SDR5, AT1G10747, SPL12, AT5G67411, AT3G12930, AT1G32172, CLE10, AT5G42950, AT5G59732, AT3G58440, CAX11, AT5G07650, OTP43, AT2G25130, AT1G07030,
AT5G45690, TIP2, AT4G03298, AT5G59670, SDR3, AT2G45780, WIH1, AT5G49050, KEU, DPMS1, AT1G35430, AT5G19120, RALFL21, AT1G58590, AT2G01021, RIN2, AT2G35470, AT4G01860, AT1G72530, AT5G63130, AT4G05270, MTO1, UGT71B6, AT1G24420, AT5G14680,
UMAMIT44, AT4G02820, XT2, GH3.3, AT5G26830, AT1G09520, Hop2, AT1G61420, SPL10, AT4G10950, TBL32, AT4G11655, AT1G21010, AT2G03270, AT2G19260, PME2, ZWI, AT3G49950, CP12-1, AT1G51310, AT5G65205, AT1G55546, AT1G09460, HSFA3, AT1G18265,
PFN2, AT2G47390, MIR163, AT5G57970, AT2G02440, AT3G01160, AT4G10740, AT1G16680, COB, AT5G19875, AT5G19440, AT-P4H-1, At17.1, RAPTOR1, SOL1, AT1G45207, WPP3, AT5G44230, PUB8, AT5G53050, AT4G10270, AT2G36260, PHOT2, PSBQA, AT5G03990,
AT5G65660, AT3G25727, AT1G02370, AT2G18560, AT5G15581, UCH1, AT5G15820, BT3, FBS1, AT5G59662, AT4G21926, AT1G71950, Y14, PTAC5, AT4G33355, sks14, AT5G15220, AT4G20220, PUB18, MEE25, AT5G47480, EXLA2, AT2G04066, SNRK2.1, MSRB4,
RPT2b, GIK, CAX2, SLD1, MEI1, AT5G13830, AT5G11980, AT5G05330, WRKY15, BSK9, LCAT3, Cand6, AT3G07790, AT2G44290, AT2G44630, AT2G17930, HIT1, AT2G41231, AT5G62510, AT2G34100, AT1G28690, AT5G25640, PRA1.E, DCL2, AT2G45126,
CAX9, AT1G16480, WIP3, GIP1, TSD2, AT4G05340, AT2G14910, AT4G32390, TIL1, NMNAT, AT5G10920, AT2G22345, CNI1, AT3G04040, AT5G58530, AT5G20940, PIN4, TCP20, ERD2, AT3G10720, AT1G29540, AT4G28990, AT2G01480, AT2G27130, AT4G35820,
AT3G14431, AT5G65300, AT4G14342, LOH1, MLO9, SD3, HFR1, AT3G42148, AT3G01170, RABA3, Fes1C, TSK, AT2G39270, AT1G03022, AT4G28706, AT5G55131, AT1G23030, ATK1, AT2G15440, AT2G47830, AT1G77780, AT1G23610, AAE5, CCS52A2, AT1G01810,
AT2G24280, ATE1, AT2G33260, AT3G05390, UMAMIT40, AT2G39420, HB-3, BGLU18, HK3, AT3G03320, AT1G78070, AT2G34230, AT5G40980, RIE1, ECT9, FAP3, AT3G21755, AT4G14240, AT2G45320, NEK3, AT3G19200, AT2G26210, GAUT1, AT4G33280, AT3G02740,
AT2G47890, AT4G12090, AT5G44320, TPR8, AT3G09410, AT3G02790, AT1G48740, SS3, MYB102, AT1G56080, AT4G32670, AT5G10120, TRN1, STP9, WES1, AT5G58480, AT2G38690, AT1G34315, AT2G23540, GALS1, AT4G38552, AT2G03310, STL2P, ADS2, AT4G17560,
AT1G79260, AT1G52710, AT2G18340, PYD4, AT5G26180, TIM44-1, AT4G26940, MAT3, AT1G36150, AT5G61140, AT4G14840, AT4G20760, AT1G07310, AT1G21670, PRA8, FKBP15-2, ATB BETA, AT3G43840, AT1G25420, XYLT, AT1G48950, AT2G35090, AT1G72120, AT2G39710, AT5G65560,
SDG38, RPSAb, ENODL16, TAT3, AT3G27330, AMT1;1, TET3, AT2G28780, AT2G46620, PIP5K5, CXE13, AT3G60270, BETA-UP, AIP2, CAC1, TPR16, PRR7, SOB3, GOS12, AT4G24130, AT2G02030, RSW10, AT5G11225, AT1G53200, AT5G23950,
AT1G09390, AT4G36390, TAFII21, AT1G08890, AT5G01740, EXPA12, AT1G12440, EXO70H3, AT1G05780, AT2G02370, AT5G38220, AT1G04445, AT1G04350, TRXF2, AT3G05130, HHP1, NAP57, CAK1AT, AT3G08030, GS1, VLN3, FtsHi1, NOA1, AT2G04495, MVD1,
AT4G24805, AT5G06480, OLEO4, TET13, AT3G03980, NAKR2, AT5G22620, NF-YC7, UMAMIT43-psi, PUB19, AT2G04280, PRF4, WOX1, AT3G27180, AT3G07440, AT3G28320, IGPD, AT5G55670, AT4G32340, NodGS, AT1G04684, ARF16, AT4G23330, AT3G07320, AT3G15240,
CYP98A9, AT1G73710, AT2G32070, AT5G09560, AT1G67620, ANT1, AT1G78230, AT5G10110, LOX5, HISN5B, RTFL1, AT3G54910, AT3G46070, CYP718, AT1G45248, AT4G19610, AT2G26690, AT4G31470, AT1G76620, AT1G52347, AT5G15400, TCP9, AT1G55950, AT5G14860, AT4G00590,
GA3OX4, AT3G03847, NFU5, AT1G11960, PES2, AT5G08720, PP2C5, AT4G31420, AT1G77570, AT3G28600, RACK1C_AT, AT1G21528, AT4G01985, AT1G61620, AT3G47840, AT3G09430, AT1G59960, AT1G28610, AT2G20060, AT2G04230, AT4G31760, RECQ4A, TBL16, RLP38, AT4G12050,
AT2G42975, AT5G07315, AT1G10865, CYP79F2, AT1G08210, AT4G29310, AT3G46310, AT4G38040, AT5G04670, AT5G24165, FZR3, TRM21, AT1G62820, DEG10, AT4G15475, AT2G15110, CBSX4, AT5G64730, AT5G05710, AT1G25682, AT1G44790, PAP25, AT4G27350, TUA6, AT2G13840,
AT4G29560, AT3G43220, RAB1C, AT5G07140, TIC110, FMO GS-OX5, KT1, IDD1, AT5G14590, GDI, AT3G51510, AT1G06002, AT2G19180, ACBP5, AT4G34540, TIM9, FRS2, AT4G38090, AMP1, OMT1, NDL3, AT1G08165, AT2G36320, AT4G18680, AT2G43580,
AT4G35730, CAT6, GAMMA-TIP, ABCG31, AT1G55152, EIF4A-III, AT3G28330, AT3G53670, AT4G08691, AT3G03330, AT3G52060, PFK2, AT5G49215, MIR166e, AT5G65480, PMAT2, AT1G50890, AT5G55410, SDN3, AT5G21020, AT4G37660, SAR1, SPPL5, AT5G42560, AT1G06640,
PDX2, AT3G05937, YUC8, bZIP44, AT1G13610, AT4G24440, ACR9, GRP20, AT4G13840, RAS1, AT3G19990, AT2G15630, G3Pp4, AT2G37320, AT3G11890, AT2G39260, CAT5, RBL3, AT4G14170, AT1G62050, AT1G56085, KIN2, AT5G59840, AT4G23520, AT4G30845,
AT3G02645, AT4G20690, AT5G01170, AT3G30247, AT5G42200, AT1G50120, AT2G01580, ECP63, AT5G67290, AT5G51770, AT3G49490, AT2G03250, AT5G29070, NIC3, RABG3c, AT1G21050, ACBP4, AT5G17262, AT3G01085, CRR3, AT3G02250, AT5G54067, AT1G59885, AT2G34224, EMB2795,
AT2G37580, AT3G17920, AT1G25320, AT3G12470, PPC1, AT3G46800, AP4.3A, AT4G31250, ChiC, GAPC1, AT2G22600, AT2G03410, HKL3, AT4G02160, CPNIFS, AT4G02725, AT4G21140, GSL12, AT1G29640, AT5G64230, NUDT6, ATECP31, AT1G07870, AT1G13460, AT1G52660,
AT1G66820, TRP1, PRP40C, APC7, AT3G45040, AT4G22530, sks4, LPPbeta, PELPK2, AT3G51940, AT3G57540, AT3G56590, RTL2, AT3G25855, ABCG41, AT1G03560, EMB2247, MC1, AT3G29060, AT2G02730, AT2G46490, PSAO, ET2, AT4G11190, AT1G63630,
TRS120, AT3G07480, PEX11E, AT5G25530, AT3G55780, AT3G08910, MEK1, AT3G26080, AT5G51260, AT2G31218, AT3G13610, EMB2770, RAD51B, AT4G23205, AT4G22360, WPP1, CHR24, NLA, SHH2, AT1G19310, AT4G21950, AT2G39240, PRF5, AT4G33140, AT4G14490,
AT2G14288, CYSD1, AT2G42310, NUC-L2, MTO3, AT5G35160, AT2G16510, SPA2, QUA1, AT2G37240, FDM3, AT3G27220, AT4G39040, IMPA-8, AT1G30800, RABA2c, AT4G25660, MYB97, GG1, AT5G07310, SDH4, AT5G38500, AT1G64610, AT4G13500, AT1G45010,
PLS, AT3G55430, URO, AT2G34530, PAP15, AT1G48170, SP1L5, AT5G06165, AT3G47800, WRKY26, CLE9, AT2G32170, AT5G50830, ABCB12, NF-YA10, AT3G23750, AT3G01060, AT4G01870, AT1G06720, VHP2;2, AT5G55380, AT3G12030, AT2G30150, AT1G59550, AT5G46380,
AT5G39581, CLE42, VAB1, AT5G02815, XXT4, AT2G43550, AT1G71500, PERK4, AT1G50740, AT2G45930, GEX1, AT3G24180, AT4G36580, ATS, AT1G15900, AT5G47830, AT5G62900, CPSF73-II, AT1G09575, SDH7, AT2G43890, AT5G19050, RHA3A, AT5G50090, AT4G36960,
AT4G16790, AT2G44310, AT3G49970, AT1G21770, TCH4, sks15, AGF1, AT4G31460, AT5G27120, AT2G40860, AT1G28650, MKK7, SWC2, AT2G47115, TLP1, AT1G30795, AT1G35375, MMD1, AT4G07390, AT3G60750, CAC3, RIBA2, AT1G61260, MAP2A, AT5G04710,
RPA70C, AT3G10986, AT5G25754, AT1G72070, HP6, WRKY35, AT5G26680, AT1G17670, AT2G42320, CLPS3, AT5G42110, AT1G17350, AT5G66420, AT3G26147, AT5G12040, MPS1, LRS1, AT5G62660, AT3G54630, AT5G35760, AT5G14240, AT1G60525, AT5G01290, AT5G61400, AT3G24542,
VTE5, NF-YB3, PK1, AT3G02750, PCN, AT1G74730, AT4G15840, AT3G18880, BIN4, AT1G75335, PnsL2, PTM, MPK3, AT2G19460, AT5G37840, AT1G76510, AT1G12064, AT1G13930, AT4G24320, AT1G15165, AT3G02700, AT4G01310, AT1G61890, AT5G20310, AT1G53250,
CESA2, AT2G26135, AT5G24570, AT2G02400, RPL18, AT1G48698, AT1G51172, ABCG19, UBP17, DOF6, AT5G64572, AT4G03830, GSTZ1, AT5G42825, MGT7, AT5G37170, AT3G26700, AT1G21160, AT4G29735, AT3G50430, IMD2, AT1G48870, AGG3, AT5G61670, UGT74F2,
AT3G58210, AT1G67856, GIF3, bHLH093, AT1G04340, SVR1, ENODL7, AT1G12500, AT1G55265, AT1G69900, HMT-1, AT5G59385, AT4G10630, AT3G31430, PAP16, AT3G45443, AT3G52680, AT3G50560, AT5G10700, PAI2, SLAH1, NRP1, TDT, AT2G45161, AT4G02555,
AT1G52720, AT3G02530, CIB1, AT3G01572, AT2G48130, AT5G07770, AT2G32415, AT3G61810, MOT2, AT1G59833, EME1A, AT1G23300, AT5G25960, AT4G06744, AT2G41120, COR314-TM2, AT5G45990, AT2G45620, EDA9, AT5G19900, AT5G64250, ATG8E, AT1G03520, AT2G30830, AT1G75170,
RFC3, NRS/ER, NPSN13, AT5G26690, DIM1A, GH9B18, AT1G02305, AT5G48970, AT2G23755, SUS2, MSD1, SAP7, PRK2A, AT4G10140, BGLU43, AT2G40800, AT3G25640, AOX1A, SQP1, AT4G12825, AT3G14670, AT5G41270, PGSIP2, RFI2, OVA5,
SKOR, AT3G24840, AT5G53080, PP2-B11, CSN5B, AT4G23730, PLA2-ALPHA, AT4G16040, AT1G05280, TSF, AT4G26820, PP2CG1, AT3G26747, MAPKKK17, AT5G58210, ATZW10, AT3G21360, AT5G25570, AT2G15345, PP2-A15, scpl50, AT1G80180, RHA1, PRMT3, AT3G44010,
AT4G36090, PnsB3, AT5G37750, PLP3b, AT2G17845, AT3G03990, AT2G07746, PIN7, AT1G67930, AT1G64890, TOC120, NDB2, AT2G35450, AT1G78780, AT5G10340, WOX10, AT1G68570, AT3G46630, AT5G26960, AT1G35890, AT3G04010, AT5G23360, TPS10, AT3G53400, CKA3,
AT3G25011, AT2G13960, AT1G07476, RAV1, PGIP1, AT1G49750, LYK4, IRX3, TPPI, AT1G21060, AT2G17020, AT4G37170, FASS, AT4G14000, AT1G43245, AT3G49310, CYP94D1, AT2G41810, AT1G76200, AT4G34415, BARD1, PIA1, AT5G35870, PSAE-2, AT1G70150,
AT1G23970, AT1G61930, AT1G50920, AT3G17710, AT2G38630, AT5G63900, AT1G05950, GPP1, AT2G37585, NRPA1, AT1G35180, AT1G69080, AT5G14580, RAD51C, MSR2, AT5G58410, AT1G11125, AT5G19480, RLP16, AT2G11626, DHS2, SULTR1;3, SGT1B, AT3G13910, AT5G50740,
TH1, BAS, AT3G43580, LDL1, LAG13, AT5G38710, AT3G03500, AT5G44330, AT5G07152, AT3G07090, SFGH, AT5G26600, RWA2, AT5G62200, AT4G03295, GAUT10, AT4G27270, SWP, AT2G44870, AT5G08400, AT5G45360, MPK6, AT3G59052, STT3A, AT5G12000,
AT5G66780, AT1G24330, AT4G07965, BIOF, AT5G57100, Cpn60beta2, GPDHC1, AT2G39280, AT2G33180, DHNAT2, AT3G57570, AT3G52765, APO1, DHAR3, UBP7, AT4G17260, MAMI, MIR172b, AT2G42450, AT1G20270, AT5G05120, AT3G12350, SOS2, AT5G35510, RHD1,
AT3G10060, PDE340, FPF1, FAH2, AT5G49560, AGP6, AT2G18190, AT4G20080, AT1G38950, CHR8, AT2G37810, PLL3, NAGS1, RKP, AT5G54855, AT3G28980, VIP2, AT1G54700, ATB' GAMMA, AT4G03811, ABCB9, AT2G17940, AT2G14870, AT1G72240, AT3G54510,
AT4G35025, SP1L1, LST8-1, AT1G47310, EXPA9, AT5G43403, AT3G29330, KCS11, NDP1, NAC048, MSH6, SK20, SS4, AT2G33690, AT4G22630, AT5G41460, ASF1B, AT3G25150, H2AXA, HAT14, AT2G16890, RSH4, FAD6, MES12, AT1G19400,
AT4G02420, UDG4, ECHIA, DEG6, RPN8A, AT5G06570, TT2, ATMAP4K ALPHA1, GK-1, UBC13, AT2G36670, AT5G45910, AT3G25990, sks17, AT3G61800, ICDH, ABCG34, AGP17, LON1, NAC050, AT5G21222, AT5G43190, AT3G55140, ATMPK8, GH9B5,
AT1G21610, AFP2, AT5G18190, PGL2, HCF152, AT2G31920, HOS3-1, COBL11, AT5G65445, AT5G66240, SAY1, AT2G41130, AT2G04235, E12A11, GTE8, UTR1, ACD32.1, AT1G67328, AT2G40770, AT1G24620, AT4G03480, AT1G07840, AT3G58180, MIR398a, ROC4,
DWA1, AT3G61080, NAC067, ARFC1, UBP2, AT1G03020, AT1G68200, EMB2771, AT4G30830, Phox4, CYCP4;1, AT1G75710, BLOS1, AT5G19940, AT1G48590, AT3G27230, TAR1, AT4G31130, MYB3R-4, CKX7, HIRA, AT3G17800, CYP714A2, DL3, LOG1,
VSP2, AT1G68770, AT4G11230, AT3G01360, AT5G26330, AT2G10340, CMPG1, AT2G28720, YAO, SKS6, MEB1, FAF2, AT2G14070, LPA66, ERG28, FEI1, SVL4, XW6, AT5G06210, AT2G11462, CLE13, NP1, AT1G33265, ABCB16, DOF4.7,
AT1G76920, AT3G03920, AT1G71530, PIP1;5, NIG, ERF71, AT2G47850, PPC4, AT1G25300, AT3G48425, AT3G09505, AT3G44970, BPC6, AT2G37000, AT5G42957, AT5G28660, MYB12, AT5G10730, ALDH5F1, AT5G04267, AT5G42470, AT5G25752, AT1G19530, AT1G16850, EXO70H6,
AT1G78530, AAT, AT1G80831, AT1G17615, AT3G26130, ADK, AT3G24600, AT4G13490, AT4G31290, MORF6, AT4G22380, AT2G40935, AT5G35604, AT1G24320, AT1G45150, AT1G65230, AT5G66310, SIRB, AT3G53600, GRF8, AT1G61770, EMB1873, ATH9, AT2G17970, AT3G30220,
AT3G48120, CYSA, PSK1, HDA9, HTB2, AT3G04350, TSC10B, AT4G14695, AT1G65010, AT2G47720, AT5G09800, PIPK10, AT4G14345, AT1G29041, AT3G44400, AT1G34110, AT1G02710, ALF4, ATP-PRT2, AT2G01020, AT5G49040, PSBW, AT5G37540, AT3G44140, AT4G36660,
AT5G66840, FMO GS-OX4, EYE, AT5G02960, AT1G62490, NMD3, AT3G09440, HBP5, AT1G01940, AT4G22490, AT5G66860, AT3G47020, AT1G27990, AT5G67455, AT1G19500, PSAT1, HAC5, AKR4C10, ORC1B, AT4G06534, GLR2.3, AT3G27680, MUR3, ACHT2, HDG3,
AT4G38052, AT1G52630, OEP16-1, AT3G63400, AT1G50510, ENODL18, AT1G08800, AT3G45310, AT5G48790, AT1G08400, MEF9, AT1G14780, RFNR2, AT1G55210, HSP81-2, AT4G31620, AT1G63240, PYL7, AT1G61440, MYBC1, AT5G04250, AT3G24510, AT3G01730, AT1G03620, AT1G33270,
HEMC, AT2G02061, AT4G01328, AT2G04865, AT2G36810, AT2G41342, MPK20, RAD23A, CPB, AT3G01327, AT5G61495, AT1G71690, AT3G14320, PERK10, AT1G06270, AT4G32640, AT3G16010, ARF17, HYH, AT2G35080, CMT3, AT5G42060, MIR835, AT5G01780, At1g78690p,
AT5G19025, AT1G47340, AT1G18490, CRK26, AT3G56260, SYP123, PRA1.B3, RABA1b, TOC1, PMM, AT5G03830, AT1G05770, CP31B, GCL2, AT3G30841, AT2G10602, AT1G80130, AT3G14880, AT1G68940, AT3G32160, RABH1d, AT1G36640, HKL1, MKK5, AIRP1,
AT5G46390, EMB1789, AT3G56830, AT1G26500, DEG13, AT3G02270, AT1G20480, ECT6, IPT6, NP3, TBL23, AT5G63690, AT5G20060, APX6, AT1G01448, AT5G38650, AT1G24510, AT2G45685, SKP1, AT3G44070, AT4G33467, AT1G68340, AT1G32337, AT4G13170, RHM1,
PERK14, AT5G11090, AT5G04790, AT5G34882, AT1G08870, AT5G42635, AT5G67510, AT4G13590, CRD1, RIN4, GSL8, CPK16, AT5G05280, PDIL1-5, AT3G18535, ETP1, OEP6, AT4G34310, HDH, AT5G41470, AT1G03260, AT2G45990, GIP2, AT4G32250, AT4G21460,
CXIP1, AT3G08920, AT3G04600, AT1G20967, AT1G26640, VDAC4, AT2G03490, AT1G10310, AT2G16595, AT4G02040, PIL1, AT1G12760, AT5G64401, AT2G01720, AT1G49475, PERK3, AT1G15140, AT4G32342, AT2G33630, AT1G06923, TOM22-V, AT2G41312, AT5G45950, AT2G41710, ATSMC2,
AT5G06755, AT1G08845, PHR1, LEA18, AT1G11060, KNAT2, ECT2, AT4G14315, AT1G01930, ERD3, EXO70B2, NTRA, SNRK2.4, AT1G26660, AT3G51130, AT1G21480, AT5G22090, AT1G16210, AT1G60750, AT4G00342, TLP5, AT4G37445, AT2G38025, AT1G06730, AT1G79030,
AT4G29490, NFXL2, CYCA3;2, AT5G05670, AT5G11960, AT1G55625, AT1G44960, AT2G28040, AT5G35810, AT1G80550, AT5G56260, GSTU4, AT1G27060, AT1G08390, AT1G23180, AT5G57410, CPD, AT5G19110, AHP5, p24delta5, AT3G03341, AT3G10930, AT1G22890, AT5G67090, AT3G16840,
PSBO1, AT4G34450, AT1G53400, DMR6, AT4G18465, AT1G27921, AT2G43620, VPS35C, AT2G14878, AT2G19410, AT3G28321, AT3G03370, AT2G36570, AT5G08390, AT1G30757, RECQL2, AT5G11230, AT1G27400, GolS10, NUDT2, TIM17-1, PSAG, AT1G28140, AT2G01680, ZIP2,
AT3G13580, TIM23-1, GH9B14, AT5G39365, AT3G48237, AT2G25460, AT1G10980, BZIP25, AT4G26055, BAP2, MSL6, AT2G44400, AT2G21045, AT2G01820, LACS3, PHB3, CPK4, MEF29, AT5G18140, AT1G27590, AT1G60380, PRA1.G1, AT4G29440, CSI1, AT5G52970,
GATA11, AT5G04160, AT2G05060, AT5G41950, HUA2, PEX11D, AT5G14850, AT1G76380, ARF6, SIR, AT3G27630, IAA19, AT5G22580, AT4G25020, AT2G28450, MIND, CRK31, HPL1, AT1G22065, emb2737, AT5G22820, AT5G17840, AT5G64220, AT4G23820, FHIT,
scpl39, CRK32, AT2G37362, TOC64-III, AT3G10530, AT3G45900, AT5G51150, AT3G51100, ALE2, AT5G03100, AT3G57470, SDH2-3, AT5G35830, LBD22, AT1G11850, EMB3143, AT2G13450, AT1G74240, PP7, AT4G13615, AT4G14920, AT4G11845, TLP2, AT3G15480, AT5G02060,
AT1G15800, NUDX19, AGP18, MAPKKK7, AT4G33560, AT2G45860, AT4G22460, ABCG5, AT1G65020, AT3G06170, AT4G28550, AT1G30730, AT5G22780, AIRP2, HIT3, AT5G58840, PP2-B10, TAPX, AT4G00893, AT4G15460, AT5G47590, AT2G14660, AT2G33780, AT5G11650, AT2G48075,
AT2G46900, PPX1, AT5G40310, AT5G57960, AT1G31175, AT2G47330, AT4G27020, DRB4, AT5G49138, SERAT1;1, AT5G47090, AT3G14890, AT3G49410, GSTU6, AT1G64450, AT1G07615, SP1L2, BHLH92, HMGA, AT3G56270, CRF7, CID13, AT4G38092, AT4G04223, RS2Z32,
LAS1, AT2G36145, AT2G25355, VIT1, PME3, AT5G40070, MAP1D, AT3G47030, AT5G15480, AT5G45280, AT1G73970, AT1G11540, TPR3, SK6, AT5G10710, AT5G18220, OSM34, AT5G03980, AT5G16420, AT5G17350, SEP2, AT5G49800, DCP2, AT4G15030, AT5G39410,
AT5G11900, AT1G45110, AT1G51370, PDCB4, SDHAF2, AT1G33250, AT5G07340, PAD2, AT5G28642, UCNL, AT2G44255, HMA3, AT4G31875, AT5G03930, AT3G25805, AT3G16530, AT5G54210, AT5G66053, AT3G18680, MAN5, RBL10, NTT, CKS, AT1G14345, AT3G50650,
AT2G41470, AT4G13630, TAF13, CNGC10, AT1G06840, AT5G55610, AT5G41850, AT1G11820, AT1G24290, MPK17, AT1G71370, AT4G21660, GAUT3, PUB49, LEA4-5, RUG3, AT5G16220, SCP2, TAP46, AT1G24265, AT3G51915, AT1G80960, OTP85, AT3G43540, AT3G11591,
AT3G56120, AT1G06120, ABCE1, ERF11, AT3G02930, AT5G24970, AT1G64618, PME44, AT4G19150, TPR7, AT2G42425, NAC027, AT1G73180, AT2G21480, AT5G01150, AT2G04540, LEA, AT3G54130, AT4G29480, ML4, CYP83A1, DI21, AT2G40200, WRKY38, AT5G39940,
SBPASE, AT1G62422, AT3G11325, AT5G24460, AT2G18900, AT4G19890, AT3G05725, AT1G24577, AT5G13340, AT2G20250, ERCC1, AT3G09620, ENODL6, AT5G07135, AT1G13370, AT1G66870, AT5G24155, PIRL8, AT3G15670, AT2G35540, AT3G61420, SYP21, MPK4, IDD5, ICK1,
ARF2, AT5G34869, ATERDJ3A, CYP705A8, AT2G37370, AT4G03950, AT2G40233, AT3G32940, HSK, AT3G56470, AT1G66760, ABAP1, AT2G39020, CAX1, NHX5, AT3G01325, AT5G05310, AT5G49665, AGC1.7, RIC2, CCD1, ATPC2, AT4G26870, KDTA, AT5G55400,
SUVH3, KIN1, AT3G59340, WNK4, AT2G32040, AT3G03580, PIP2;5, LHCB2.2, AT2G06960, AT2G35765, AT1G53530, SUC9, AT3G28223, AT5G60250, AT5G47860, A/N-InvF, AT3G48810, SUN2, AT5G67630, AT2G01755, TFIIB, DEG14, AT1G56060, AT4G21520, KEA1,
AT3G60810, GSTT2, AT3G46720, PTAC13, CYCB1;5, TCP17, AT3G62530, AT5G59130, AT4G18030, AT1G10690, AT3G23760, AT2G33640, AT2G27790, AT2G41178, AT2G34360, AT2G27390, RHL41, AT2G14520, AT1G36675, AT5G44450, SMT1, AT5G08420, AT3G22180, SPPL4, AT1G33170,
AT3G50370, AT4G12680, PRF1, ROC3, AT1G79160, AKR2, AT2G47410, AT3G18870, AT5G42570, AT5G53590, AT1G79540, AT4G35725, AT2G30060, AT1G60230, B160, AT1G48690, AT3G09550, MIR773a, AT5G46080, AT1G47497, AT2G48000, PYR4, TIM50, AT1G16489, AT4G27790,
AT4G27657, AT2G21195, AT1G14205, AT5G14890, AT5G23900, ATI1, PIF3, PP2-B6, AT2G01220, AT1G01970, MORF1, PPa4, AT4G17453, AT4G28405, AT5G46030, AT2G42650, AT3G13686, AT5G56730, AT4G39360, AT2G42520, SHY2, ERF110, AT1G56670, AT3G13700, HEMD,
AT5G11570, GDU4, AT1G09730, CRF8, BGAL3, XTH24, AT4G38050, AT1G29790, AT3G01323, GAUT9, DIP2, AT5G20740, SULTR3;1, AT5G55640, AT1G77680, NAKR3, AT3G10190, AT3G29255, PDIL5-1, AT4G09587, AT1G54930, WOX13, AT3G09750, AT3G52105, AT2G28090,
AT4G37810, AT4G36268, GH9B8, PSAD-2, HCC2, SQS1, AT1G28070, AT1G71350, KEA4, AT2G14045, VIK, AT2G39520, EULS3, AT1G73885, AT2G37110, AT1G35610, FAF1, AT3G26720, AT5G14450, AT2G24945, bZIP5, AT2G17860, ABCI15, AT5G18260, AT5G11600,
AT4G12170, LCR72, OPR1, PIN1, BGLU42, NAC105, ALPHA-VPE, AT2G47610, AT1G11240, AT1G67640, AGL34, AT1G79075, AT2G17360, AT3G48490, AT4G16510, AT1G22720, OFP11, LBD9, AT5G55508, AT5G37550, TTN1, JMJ14, SAP, AT5G50423, AT1G57630,
AT3G27130, AT3G43280, AT4G09640, AT5G36900, APG3, AT1G21500, HAM2, AT3G49350, AT3G55070, AT5G59070, AT5G56140, AT5G60990, AT5G05790, AT1G27880, AT2G40280, DHS1, AT3G27640, AT5G56880, AT3G06440, TCP8, AT5G55856, AT3G48950, AT3G27027, AT2G21290, AT2G24480,
AT5G13350, MEE4, C4H, AT3G17450, AT1G80500, RIP4, LAS, AT4G39838, AT4G03460, FLA16, AT5G53588, CIPK13, CDSP32, AT5G08320, AT3G17120, AT4G16500, GATA6, AT4G22120, AT1G09794, AGL93, ABCB1, AT2G04790, AT3G44950, AT1G64260, AT5G13560,
AT5G22150, AT5G48590, AT1G47265, AT1G22750, PRP2, TPI, IAA6, CCMH, AT1G14680, CLH2, FRS4, AMR1, AT5G39600, AT5G01910, EIR1, TRM25, AT2G03931, AT5G15280, AT3G11505, ZYP1a, AT2G45700, SRS2, AT4G29120, ATK2, AT1G21660,
SIB1, AT3G62907, AT1G73650, FLA15, AT2G26840, AT1G60200, AT4G24204, AT3G61540, AT4G38401, AT3G09030, AT1G64490, AT3G04780, AT5G41030, AT5G16235, MES5, AT5G15060, AT1G32290, HMA2, AT1G71730, FBS3, AT3G05685, AT1G14642, AT2G16290, scpl48, AT3G53650,
SERPIN1, AT3G59350, AT1G80133, AT4G08555, CXIP4, GSA2, AT4G19670, AT3G21790, UPL2, AT3G18620, AT2G36895, AT1G55365, AT1G56423, AT2G03320, AT5G50360, AT1G13380, FH19, AT3G01850, GAUT15, AT5G43960, AT1G50980, AT5G62130, AT2G35040, AT3G24080, AT4G22580,
ENODL1, AT3G05470, AT3G53830, UNE18, MS3, AT1G63540, PAR1, AT2G27630, MIR866, AT3G32896, AT4G35910, bZIP70, MEE22, DPMS2, MCCA, AT1G15825, AT5G05965, AT3G13500, AT1G79780, AT5G40880, EMB1968, AT1G20420, FAR8, AT5G53800, ERF38,
BAM1, AT4G31830, AT1G75388, AT2G44220, AT5G06790, RIBA3, PAO5, AT1G28530, MCM4, AT1G32928, PMP22, AT5G09445, AT5G58090, AT4G35720, AT3G17720, AT3G14560, AT2G34210, AT1G68820, STY2, AT4G26095, AT1G24600, AT2G39600, ZPR1, AT3G53170, NAGS2,
AT1G16430, AT5G12240, AT3G26490, AT4G13130, AT5G26090, AT1G19190, POM1, BEH3, FBH2, AT2G41600, AT4G19970, AT3G60540, AT4G02650, UBP6, MEF21, AT3G28480, AT5G10820, AT3G15710, AT4G19240, PFI, AT1G80940, AT3G61010, ABCG32, DRP5A, FLU,
AT1G06960, AT2G24230, SRF1, TTN5, AT5G43590, AT2G02780, AT5G08780, AT5G66060, AT5G49530, AT3G55680, AT1G61575, AT1G23660, AT2G37200, AT4G40050, AT2G20635, AT3G32200, AT5G02340, AT2G24300, AT1G67820, AT5G39090, BSK1, AT5G19540, HSP93-III, SAF1, APRL4,
ARF1A1C, AT3G56790, PH1, PYL11, AT2G45340, MIR447a, AT2G35880, NCED6, AT2G14000, LPP2, AT1G75000, LCBK2, AT2G02960, AT4G33930, TOM5, VEP1, AT3G03890, NRPB7, AT1G52860, AT1G31220, AT4G39860, OFP4, PP2-A1, AT1G32570, VIP3,
AT4G10730, AT4G01700, AT3G50651, FUC95A, PSB29, AT3G04270, MGT2, AT3G19430, ABR1, BSK3, AT5G56050, PSAD-1, AT4G18530, AT1G01870, AT1G65080, AT4G27720, AT1G32860, FLA13, AT5G19950, AT5G09540, GulLO1, CMPG2, AT2G34370, AT5G02610, AT5G28560,
LIP2, AT2G44370, AT1G07590, AT2G44700, MYB119, PRR5, AT4G25550, GolS3, AT4G17100, AT4G28410, AT5G02890, SOX, AT3G62000, AT1G69070, RABA2b, AT3G51220, AT1G53060, HMA5, AT5G22875, AT1G04670, AT3G61829, AT1G02180, EXPB3, PERK7, AT4G13220,
RCAR1, AT5G20700, PAO3, AT2G16750, AT1G51440, PMEPCRF, AT4G32910, J8, AT5G03090, AT4G03180, ACA4, AT5G09976, BRCC36A, MBD8, CYP77B1, IQD5, GLR2.2, AT5G05570, PAT2, MBD4, AT5G10680, AT1G53705, AT2G06845, AT3G13227, AT3G06390,
AT1G23410, AT1G77480, WAG1, AT1G12130, AT2G44300, KIWI, COR413IM1, AT5G24980, AT1G26450, CSTF77, AT5G08315, AT1G21975, WRKY8, AT2G32220, AT1G10530, AT2G01554, CIP7, AT4G14100, AT5G14050, AT2G21440, U6-26, AT5G63830, AT4G04480, GATL3, AT4G10820,
NFU1, AT2G44340, AT5G49448, AT2G42080, TIC55-II, AT1G13350, AT5G42960, AT3G01930, AT4G38820, AT1G79170, AT1G19110, AT1G79570, AT3G12880, AT2G18193, AT3G62710, AT1G76965, AT1G68500, MSH7, AT4G00872, AT4G38810, CMT1, GDPD4, AT4G21740, AT5G47330, PEPKR2,
AT4G34035, PYD1, AT3G01720, UNE9, AT1G01910, AT1G65032, GRF10, AT1G68220, AT5G55060, AT5G48710, AT1G75670, DYT1, AT2G33400, ETFBETA, AT4G11040, PUB22, AT3G11960, AT5G05282, AT4G36010, BBX21, CIPK5, VFB1, AT3G19940, AT3G24517, CB5-E,
NET4A, AT5G65100, SEF, AT4G12240, VPS24.2, ATARD2, AT4G19410, AT2G44210, MAPR4, AT3G25716, AT5G44760, MED10A, AT5G51440, AT4G37830, MYB5, AT4G36105, AT3G06320, AT3G23770, AT5G03460, AT5G37470, AT3G23171, ACX4, AT5G52070, LRL3, AT1G57610,
AT1G22730, SMC5, UMAMIT16-psi, EDA30, AT1G54420, NEK6, MES4, MIF3, ADT1, TET2, AT4G22635, SDG35, TFIIIA, AT5G47290, ATTPPA, AT1G70350, AT5G18970, AT1G10585, AT1G76960, AVA-P2, PAD1, AT1G10400, EXL3, PRORP2, AT4G10390,
MIR860, AT5G47030, LNO1, TUB6, COX17, AT3G06640, AT1G60505, CLPP6, AT5G08650, AT3G55870, AT2G38330, AT1G80060, AT1G11785, AT5G28040, AT5G07960, emb1692, AT3G52070, AT5G62620, LCL1, AT4G14500, GC1, AT4G38120, AUG5, AT4G37190, AT2G24360,
PS1, PLDEPSILON, AT5G66150, AT3G19630, AT3G12345, HB26, AT5G54370, AT1G49250, cwINV4, AT4G25290, RR10, XRCC2, MYB87, XTH8, AT4G38480, CYP93D1, ICU2, AT1G71865, AT5G23920, AT2G25800, AT5G48240, AT4G16490, SGT, AT2G27680, PTP1,
AT1G14940, AT1G48550, AT5G54100, AT3G19274, AT3G50925, EXPA11, AT2G44410, AT5G43100, CKX4, LHCB4.2, AT2G34580, AT3G43290, PAL2, AT4G23840, AT4G12600, AT1G70620, UMAMIT2, AT5G62780, AT2G01010, AT5G14990, AGT2, ABCB29, AT1G24148, AT1G78560, PUX3,
THIC, FRI, AT2G22960, AT1G22700, DGK7, AUF2, ST2A, AT2G42955, FRL2, AT3G04050, AT5G57310, NDPK2, AT5G65440, AT2G28440, CYP716A2, AT3G55790, CDPK6, BAC2, SPPL3, BXL1, bHLH38, ZFP2, LACS1, AT5G47300, AT3G60730
